# Left 3mm asymmetry index 5156 raw

Organism: Homo sapiens
Source: Enrichr library UK Biobank GWAS v1
Set type: genes mapped to variants associated with a trait
Resource: https://www.ukbiobank.ac.uk/tag/gwas/

Genes (296):
ABCG1, ACVR2A, ADAM33, ADAMTS16, ADCY8, ADGB, ADGRL2, ADGRL3, ADRA2A, AFF2, ANKRD1, ANTXR2, ARHGAP42, ARL15, ARL6IP6, ARMC1, ARMC8, ARPP21, ASIC2, ATG4C, ATP2A2, ATP2B1, BARHL2, BOC, BRMS1L,
C10orf90, C19orf12, CA10, CA12, CALCRL, CCDC50, CCDC88C, CCL8, CDC42EP5, CDC73, CDH10, CDH23, CEBPB, CELF1, CENPM, CFAP144, CFAP418, CHRNB2, CHST9, CLIC5, CNKSR2, CNTNAP2, COL23A1, CREB5, CRYGN,
CRYL1, CSMD1, CSMD3, CTNNA2, CXCR1, CYRIB, DAB1, DAPP1, DCAF13, DCAF8L2, DENND1A, DHX35, DIAPH2, DLGAP2, DLX2, DNAH7, DNAJA4, DPP6, DPT, DPYD, DTNB, EFR3A, ENO2, EPC1, EYA1,
FAF1, FAM120B, FAM241B, FAM47B, FAM78A, FBXO25, FCHSD2, FRK, FSIP2, GALNT10, GALNT17, GALNT8, GBP6, GH2, GK2, GLS, GNAI1, GNE, GPR101, GPR39, GRIK2, GRIN3B, GRK7, GRM7, GUF1,
H2AC6, HACE1, HERC4, HERPUD2, HMGCLL1, HNRNPA3, HPSE2, IGFBPL1, IL17A, ING1, INHBA, INSYN2A, IPO11, IRF3, ITGA1, KCNA4, KCNIP4, KCNJ4, KCNU1, KIF16B, KRT24, LACC1, LAMC2, LDLRAD4, LEPROT,
LHFPL2, LHX8, LINC01098, LINC02694, LINC02877, LMO4, LRRN3, LURAP1L, LZTS1, MAGEB5, MAML2, MAOA, MAT2B, MECOM, MEIS1, MGAT4C, MGP, MICAL3, MINDY3, MIR646HG, MITF, MNAT1, MRPL39, MRPS22, MSLN,
MSX2, MTPN, MYCN, MYO10, MYO1E, MYOM1, NDC80, NDFIP2, NFATC1, NKAIN2, NMBR, NOL4, NOMO2, NOSTRIN, NOX5, NPIPA8, NPY, NRG3, NRSN1, NRXN1, NTMT1, NTN1, NUDT12, NUDT7, OFCC1,
OPA1, OR9Q1, OSBPL6, OTOL1, P3H4, PABPC4L, PACRG, PAWR, PCBP1, PCDH17, PCDH18, PCDH19, PCDH8, PCDH9, PCNX2, PCSK5, PDE3A, PDZD2, PDZRN3, PHF8, PID1, PIP5K1B, PKN2, PLAC9, PLG,
PPM1H, PRDM2, PREX1, PRKACB, PRLR, PRMT6, PROKR2, PSD3, PTBP2, PTPRT, RAB3IL1, RAD50, RAD54B, RALYL, RARB, RASEF, RBFOX1, RBP2, RGS7BP, RIT2, RNF220, RNGTT, RNPC3, RPEL1, RPL37A,
RPTOR, RRAGC, RREB1, SCN2A, SDCCAG8, SEMA6A, SETBP1, SGCZ, SI, SIM1, SLC25A21-AS1, SLC35F3, SLC35F4, SLC44A1, SLC4A10, SLC6A12, SLC6A6, SLC8A3, SLC9B2, SLFN5, SLITRK1, SLITRK3, SLITRK5, SMARCA1, SNX18,
SOCS5, SORCS1, SRBD1, SRSF6, SSPN, STK32A, SUFU, TAPT1, TAS2R1, TBL1XR1, TBXT, TCERG1L, TDRD15, TM6SF1, TMC5, TMEM108, TMEM187, TMEM204, TMEM255A, TOM1L1, TOPAZ1, TPRA1, TRHDE, TRIM36, TRIML1,
TUSC1, UBE2E2, UBE2NL, UBE4A, UBR5, UGT1A8, UNC79, USP39, WNK2, WNK3, YPEL5, YTHDC2, ZBTB46, ZBTB7C, ZFAT, ZNF197, ZNF429, ZNF518B, ZNF608, ZNF629, ZYG11B
